# regulation of mitotic cytokinesis

Organism: Macaca mulatta
Source: Gene Ontology annotations
Aspect: biological process
Evidence codes: IBA biological aspect of ancestor; IEA electronic annotation

Any process that modulates the frequency, rate or extent of mitotic cytokinesis.

Genes annotated directly (3):
- ANKRD53 (ankyrin repeat domain 53): involved in, IBA; IEA
- MAP9 (microtubule associated protein 9): involved in, IBA; IEA
- LOC696721 (doublecortin domain-containing protein 1): involved in, IBA; IEA

Further genes annotated to more specific terms (8):
ARF6, ECT2, EXOC7, KIF20B, NUP62, RAB11A, RAB11FIP3, WNK1

Identifier: GO:1902412
Synonyms: regulation of cytokinesis after mitosis
Parent terms: is a regulation of cytokinesis
Regulates: regulates mitotic cytokinesis
Child terms with annotated genes: regulation of mitotic cytokinetic process (7); positive regulation of mitotic cytokinesis (8)
